Organism: Homo sapiens
Source: Harmonizome dataset Pathway Commons Protein-Protein Interactions
Set type: interacting protein
Association: protein-protein associations from low-throughput or high-throughput protein-protein interaction data
Measurement: association by data aggregation

Genes (967):
ABCC2, ABCD3, ABHD12, ABI1, ABR, ACAP2, ACOT11, ACOT8, ACSF2, ACTB, ACTN4, ACVR2A, ACVR2B, ADAM10, ADRB2, ADRM1, AFG3L2, AGK, AHNAK, AIDA, AIFM1, AKT1S1, ALG1, ALYREF, ANAPC7,
ANKFY1, ANKRD11, ANXA1, ANXA11, ANXA2, ANXA3, ANXA4, ANXA5, ANXA6, ANXA7, ANXA9, AP1G1, AP1M2, AP1S1, AP2A1, AP2A2, AP2B1, AP2M1, AP3B1, AP3D1, AP3M1, AP3S1, APP, APPL2, ARAF,
ARAP1, ARAP3, ARCN1, ARF1, ARF4, ARF6, ARFGEF1, ARFGEF2, ARFRP1, ARHGAP1, ARHGAP17, ARHGAP18, ARHGAP35, ARHGAP8, ARHGEF1, ARHGEF10L, ARHGEF2, ARHGEF26, ARL1, ARL15, ARL2, ARL5A, ARL6IP1, ARL8A, ARL8B,
ASAH1, ASPH, ASPSCR1, ATG3, ATG5, ATG7, ATM, ATP1A1, ATP1B3, ATP2A2, ATP5F1A, ATP5F1C, ATP5F1D, ATP5MF, ATP5MG, ATP5MK, ATP5PB, ATP5PD, ATP5PF, ATP5PO, ATP6V0C, ATP6V0D1, ATP6V1A, ATP6V1B2, ATP6V1C1,
ATP6V1C2, ATP6V1D, ATP6V1E1, ATP6V1G1, ATP6V1H, ATR, ATXN10, ATXN2L, AUP1, AURKB, BAG2, BAIAP2, BAX, BAZ1A, BAZ1B, BCAP29, BCAP31, BCCIP, BET1, BIN1, BLOC1S1, BLOC1S2, BLOC1S4, BLOC1S5, BLOC1S6,
BNIP1, BSG, BZW1, C1QBP, C3, CAB39, CACYBP, CADPS2, CALM1, CALR, CANX, CASK, CCDC124, CCDC47, CCDC50, CCDC85C, CCND1, CCT2, CCT5, CCT7, CD55, CDC23, CDC42, CDC42BPB, CDC42BPG,
CDC42SE2, CDC5L, CDIPT, CDK1, CDK11A, CDK4, CDK5, CENPV, CEPT1, CFL1, CHCHD3, CHCHD6, CHD3, CHD4, CHEK1, CHMP1A, CHMP1B, CHMP2A, CHMP5, CHMP6, CHP1, CIB1, CISD2, CKAP5, CLASP2,
CLCN7, CLN5, CLPB, CLPP, CLPX, CLTA, CLTC, CNN2, CNPY3, COG3, COG4, COG5, COMMD3, COPB1, COPB2, COPE, COPG1, COPZ1, COX17, COX4I1, COX5A, COX6C, COXFA4, CPLX1, CPNE1,
CPNE3, CPT2, CSE1L, CSNK1A1, CSNK1D, CSNK2A2, CTNNB1, CTNND1, CTSA, CUX1, CYB5B, CYB5R3, DAD1, DCTN2, DCTN3, DGKK, DGKQ, DHCR7, DHRS7, DHRS7B, DIAPH1, DIDO1, DNAJA1, DNAJA2, DNAJA4,
DNAJC11, DNAJC7, DNM1L, DNM2, DNMBP, DOCK1, DOCK5, DOCK6, DOP1B, DPM1, DST, DTNBP1, DUSP3, DYNC1H1, DYNC1I2, DYNC1LI1, DYNC1LI2, DYNLL1, DYNLRB1, ECPAS, ECSIT, EEF1B2, EEF1G, EEF2, EGFR,
EHD1, EHD4, EIF2B1, EIF2B2, EIF2B3, EIF2B4, EIF2B5, EIF2D, EIF2S1, EIF4A1, ELMO3, ELOB, ELOC, EMD, EPB41L2, EPB41L5, EPHA2, EPHB2, EPHX1, EPRS1, EPS8, EPS8L2, EPS8L3, ERBB3, ERBIN,
ERGIC1, ERGIC2, ERGIC3, ERLIN1, ERLIN2, ESYT2, EXOC1, EXOC2, EXOC3, EXOC4, EXOC5, EXOC6, EXOC7, EXOC8, EXPH5, FAM162A, FAM186B, FANCD2, FANCI, FERMT1, FGD3, FGD4, FIG4, FKBP8, FLII,
FLNB, FLOT1, FNBP1L, FRMPD3, GAA, GADD45GIP1, GALC, GAPVD1, GBA1, GBF1, GCN1, GDI2, GID8, GIGYF1, GIGYF2, GLYR1, GM2A, GNA11, GNAI1, GNAI2, GNAI3, GNAQ, GNAS, GNB1, GNB3,
GOLGA7, GOLIM4, GOLPH3, GOLPH3L, GOLT1B, GOPC, GOSR1, GOSR2, GPRC5A, GRB2, GRIPAP1, GRTP1, GSK3B, GTF3C3, GTF3C5, GTPBP1, HACD3, HADHA, HADHB, HAUS1, HAUS3, HAX1, HCFC1, HGS, HIP1,
HIP1R, HLA-B, HLA-C, HM13, HNF4A, HNRNPD, HNRNPDL, HNRNPK, HNRNPM, HOOK1, HOOK2, HSD17B12, HSP90AA1, HSP90AB1, HSPA1B, HSPA6, HSPBP1, HTT, IARS1, ILK, ILKAP, IMMT, IMPDH2, IPCEF1, IQGAP1,
IQGAP2, IQGAP3, IRAK1, IRF9, IRS4, IST1, ITPK1, JAK1, KHDRBS1, KIF11, KIF1A, KIF20B, KIF2A, KIF4A, KIF5B, KIFC1, KLC1, KLC2, KLC4, KNTC1, KPNA2, KPNB1, KRTCAP2, LAMP1, LAMP2,
LAMTOR3, LANCL1, LEMD3, LETM1, LGMN, LGR5, LIN7C, LMAN1, LMAN2, LMO7, LRBA, LRCH4, LRP1, LRP10, LRP2, LRP8, LRPPRC, LSG1, LYN, LYPLAL1, M6PR, MAD2L1, MAIP1, MAP1S, MAP2K2,
MAP2K3, MAP2K4, MAPK1, MAPK13, MAPK14, MAPK3, MAPK7, MAPK8, MAPK8IP3, MAPKAPK2, MAPKAPK3, MAPRE1, MARK2, MARS1, MCM2, MGAT4B, MLF2, MLLT11, MMS19, MOB1B, MON2, MOSPD2, MRPL44, MRPL45, MRPL58,
MTA2, MTOR, MVB12A, MVP, MYH9, MYO6, MYO7B, MYOF, NAAA, NAGLU, NAP1L1, NAPA, NAPG, NCAPG, NCSTN, NDUFA13, NDUFA5, NDUFA8, NDUFAF3, NDUFAF4, NDUFS3, NDUFS7, NEDD1, NEK6, NEK9,
NEU1, NF1, NF2, NIBAN2, NIPSNAP1, NKIRAS2, NOMO3, NRAS, NRBP1, NSF, NSMCE3, NT5E, NUCLEOLIN, NUDC, NUP205, NUP50, ONECUT1, OSBP, OSBPL10, OSBPL11, OSBPL3, OSBPL8, OXSR1, PABPC1, PACSIN2,
PARP1, PCBP1, PCBP2, PCNA, PCTP, PCYOX1, PDCD4, PDCD6, PDCD6IP, PDS5A, PDS5B, PDZD8, PGAM5, PGRMC1, PGRMC2, PHB1, PHB2, PHGDH, PHLDA2, PHLDA3, PICK1, PIK3C2B, PIK3R1, PIK3R4, PIN1,
PINX1, PITPNA, PITPNB, PITPNM1, PKN2, PLA2G4A, PLA2G4B, PLEC, PLEK2, PLEKHA1, PLEKHA2, PLEKHA5, PLEKHA7, PLEKHF2, PLEKHG3, PLEKHH1, PLIN3, PLS1, PMF1, PNKD, POLDIP2, POLR2H, PPM1A, PPM1B, PPP1CA,
PPP1CB, PPP1R7, PPP1R9B, PPP2CA, PPP2CB, PPP2R1A, PPP2R1B, PPP2R2A, PPP2R5C, PPP4R3A, PPP5C, PPP6C, PPT1, PRAF2, PRKAA1, PRKAB1, PRKAG1, PRKAR2A, PRKCD, PRKDC, PSAP, PSEN1, PSMD2, PSMD6, PTK2,
PTK2B, PTP4A1, PTPN1, PTPN6, PTPN9, PTRH2, RAB10, RAB11A, RAB11B, RAB13, RAB14, RAB17, RAB18, RAB19, RAB1A, RAB1B, RAB20, RAB21, RAB23, RAB25, RAB2A, RAB33B, RAB35, RAB3GAP1, RAB3GAP2,
RAB43, RAB5A, RAB5B, RAB5C, RAB6A, RAB7A, RAB8A, RAB9A, RABAC1, RABEP1, RABL2A, RABL3, RABL6, RAC1, RACGAP1, RACK1, RAD23A, RALA, RALB, RALBP1, RAN, RANBP1, RANBP17, RANBP9, RANGAP1,
RAP1A, RAP1GDS1, RAP2B, RAPGEF4, RASL11A, RB1, RBBP4, RBX1, RCN2, REPS1, REPS2, RFT1, RHEB, RHOA, RHOF, RHOG, RHOT1, RHOT2, RIC8A, RIF1, RIMS1, RIN1, RINT1, RMND1, ROCK1,
RPL12, RPL13, RPL15, RPL17, RPL18, RPL19, RPL21, RPL22, RPL23, RPL23A, RPL26, RPL27, RPL29, RPL3, RPL35, RPL36, RPL4, RPL5, RPL6, RPL7, RPL8, RPLP1, RPLP2, RPN1, RPN2,
RPS14, RPS27, RPS28, RPS3A, RPS4X, RPS6, RPS6KA1, RPS6KA3, RPS6KA4, RPS6KA5, RPSA, RRAS, RRAS2, RSF1, RSU1, RTN3, RUFY1, RUVBL1, RUVBL2, SACM1L, SAR1A, SCAMP1, SCAMP2, SCAMP3, SCAMP4,
SCARB2, SCFD1, SCFD2, SCO2, SCP2, SCYL1, SDF4, SDHA, SEC22B, SEC23A, SEC31A, SEC61A1, SEC61B, SEC61G, SEL1L, SELENBP1, SEPTIN10, SEPTIN11, SEPTIN14, SEPTIN2, SEPTIN7, SEPTIN8, SEPTIN9, SERBP1, SFT2D2,
SFT2D3, SFXN1, SGK3, SH2D3A, SH3BP1, SH3GL2, SH3GLB1, SH3GLB2, SHB, SHD, SIGMAR1, SKP1, SLC16A1, SLC1A5, SLC25A1, SLC25A10, SLC25A11, SLC25A12, SLC25A13, SLC25A18, SLC25A3, SLC25A33, SLC25A4, SLC25A5, SLC25A6,
SLC30A9, SLC37A4, SLC3A2, SMAD2, SMAD4, SMC1A, SMC2, SMC3, SMC4, SNAP23, SNAP29, SNAPIN, SNF8, SNPH, SNRPF, SNTB2, SNX1, SNX12, SNX13, SNX14, SNX15, SNX17, SNX2, SNX27, SNX3,
SNX4, SNX5, SNX6, SNX7, SNX8, SNX9, SPC25, SPECC1L, SPTBN1, SPTLC1, SRPRB, SRSF2, SSR1, SSR3, SSR4, ST13, STAG1, STAM, STAMBPL1, STARD10, STARD5, STARD7, STAT1, STAT2, STAT3,
STAT5A, STAT5B, STAT6, STEAP3, STIP1, STK38, STK39, STOML2, STUB1, STX12, STX16, STX17, STX18, STX3, STX4, STX5, STX7, STXBP2, STXBP3, SV2A, SWAP70, SYK, SYNE2, SYNGR1, SYNJ2,
TAGLN2, TAOK1, TAOK3, TAP1, TAP2, TARS2, TBC1D1, TBC1D10B, TBC1D15, TBC1D17, TBC1D4, TBC1D9B, TEC, TECR, TELO2, TFRC, TGFBRAP1, TIMM10, TIMM23, TIMM50, TJP1, TJP2, TLN1, TLN2, TM9SF1,
TM9SF2, TMED1, TMED10, TMED2, TMEM109, TMEM205, TMEM33, TMX1, TNFAIP8, TNK1, TNPO2, TNPO3, TNS2, TOM1, TOMM22, TOMM70, TP53BP2, TPX2, TRAPPC3, TRAPPC4, TRAPPC5, TRIM24, TRIM28, TRRAP, TSC1,
TSG101, TTC1, TTC19, TTI1, TUBB, TUBB2A, TUBB3, TUBB4A, TUBB4B, TUBB6, TUBGCP2, TXLNA, TXLNG, TXN, UBC, UBE2C, UCHL3, UFL1, UHRF1, ULK3, UNC93B1, UQCRC1, UQCRC2, URGCP, USE1,
USH1C, USO1, USP7, USP8, USP9X, VAC14, VAMP3, VAMP7, VAMP8, VAPA, VAPB, VASP, VAT1, VAV2, VDAC1, VDAC2, VIM, VIPAS39, VPS11, VPS16, VPS18, VPS25, VPS26A, VPS28, VPS29,
VPS33A, VPS33B, VPS35, VPS36, VPS37B, VPS39, VPS45, VPS4A, VPS4B, VPS51, VPS52, VRK1, VTA1, VTI1A, WASF2, WASH2P, WASHC2A, WASHC4, WASHC5, WASL, WDFY1, WDFY3, WLS, XPO1, XPO4,
XPO5, XPO7, XPOT, XRCC5, YBX1, YIF1A, YKT6, YWHAB, YWHAE, YWHAZ, ZFPL1, ZFYVE1, ZMPSTE24, ZNG1F, ZW10, ZWILCH, ZWINT

Gene set: SYNJ2BP
synaptojanin 2 binding protein.  (NCBI Entrez Gene Database, 55333)
Link: http://www.ncbi.nlm.nih.gov/gene/55333
